# GEMCITABINE HYDROCHLORIDE

Organism: Homo sapiens
Source: Harmonizome dataset DGIdb Drug Targets 2026
Set type: drug
Association: protein-drug associations by data aggregation and curation
Measurement: association by data aggregation

Genes (15):
- POLD3 (DNA polymerase delta 3, accessory subunit)
- POLD2 (DNA polymerase delta 2, accessory subunit)
- POLE2 (DNA polymerase epsilon 2, accessory subunit)
- POLE3 (DNA polymerase epsilon 3, accessory subunit)
- POLD4 (DNA polymerase delta 4, accessory subunit)
- PRIM2 (DNA primase subunit 2)
- POLE (DNA polymerase epsilon, catalytic subunit)
- PRIM1 (DNA primase subunit 1)
- POLA2 (DNA polymerase alpha 2, accessory subunit)
- POLD1 (DNA polymerase delta 1, catalytic subunit)
- POLA1 (DNA polymerase alpha 1, catalytic subunit)
- RRM2B (ribonucleotide reductase regulatory TP53 inducible subunit M2B)
- RRM2 (ribonucleotide reductase regulatory subunit M2)
- RRM1 (ribonucleotide reductase catalytic subunit M1)
- AR (androgen receptor)

Link: https://dgidb.org/results?searchType=drug&searchTerms=GEMCITABINE HYDROCHLORIDE
